# Pitx3 (paired-like homeodomain transcription factor 3)

Organism: Mus musculus
Source: TFLink, small- and large-scale evidence

Targets (6):
En1, Slc18a2, Bdnf, Slc6a3, Aldh1a1, Foxe3
